Organism: Canis lupus familiaris
Source: Gene Ontology annotations
Aspect: biological process
Evidence codes: IBA biological aspect of ancestor; IEA electronic annotation; ISS sequence or structural similarity

Genes annotated directly (2):
- OTOR (otoraplin): involved in, IBA; IEA
- SOX9 (SRY-box transcription factor 9): involved in, ISS

GO term: cartilage condensation
The condensation of mesenchymal cells that have been committed to differentiate into chondrocytes.
Identifier: GO:0001502
Parent terms: is a cell aggregation; part of skeletal system morphogenesis; part of cartilage development
